GO term: mycophenolic acid acyl-glucuronide esterase activity
Species: Gallus gallus
Database: Gene Ontology annotations
Description: Catalysis of the reaction: mycophenolic acid O-acyl-glucuronide(1-) + H2O = mycophenolate + H+ + D-glucopyranuronate.
Identifier: GO:0102390
Parent terms: is a carboxylic ester hydrolase activity
Aspect: molecular function
Evidence codes: IEA electronic annotation

Genes annotated directly (1):
- ABHD10 (abhydrolase domain containing 10): enables, IEA
